Organism: Drosophila melanogaster
Source: FlyEnrichr library GO Cellular Component 2018
Set type: genes annotated to a Gene Ontology cellular component

Genes (12):
wds, CG3515, Dpy-30L2, Wdr82, ash2, Dpy-30L1, Cfp1, Hcf, Rbbp5, CG33060, Set1, CG14282

Gene list: Set1C/COMPASS complex (GO:0048188)
